Organism: Mus musculus
Source: miEAA, GO Annotations indirect mature

microRNAs (9):
- mmu-miR-200b-3p
- mmu-miR-200c-3p
- mmu-miR-369-3p
- mmu-miR-374b-5p
- mmu-miR-429-3p
- mmu-miR-466d-5p
- mmu-miR-466i-5p
- mmu-miR-466k
- mmu-miR-466l-5p

microRNA set: endopeptidase complex (GO:1905369)
